Organism: Homo sapiens
Source: Gene Ontology annotations
Aspect: biological process
Evidence codes: ISS sequence or structural similarity

Genes annotated directly (4):
- MIR1-1 (microRNA 1-1): involved in, ISS (results in commitment to cardiac muscle cell; occurs in neonate stage; results in commitment to cardiac muscle cell; occurs in prime adult stage)
- MIR133A1 (microRNA 133a-1): involved in, ISS (results in commitment to cardiac muscle cell; occurs in prime adult stage; results in commitment to cardiac muscle cell; occurs in neonate stage)
- MIR206 (microRNA 206): involved in, ISS (results in commitment to cardiac muscle cell; occurs in prime adult stage; results in commitment to cardiac muscle cell; occurs in neonate stage)
- MIR208A (microRNA 208a): involved in, ISS (results in commitment to cardiac muscle cell; occurs in neonate stage; results in commitment to cardiac muscle cell; occurs in prime adult stage)

Further genes annotated to more specific terms (10):
- FGF2 (fibroblast growth factor 2)
- BRD2 (bromodomain containing 2)
- IL23R (interleukin 23 receptor)
- IL12RB1 (interleukin 12 receptor subunit beta 1)
- BRD4 (bromodomain containing 4)
- IL12B (interleukin 12B)
- EP300 (EP300 lysine acetyltransferase)
- OPA1 (OPA1 mitochondrial dynamin like GTPase)
- IL23A (interleukin 23 subunit alpha)
- WNT3A (Wnt family member 3A)

GO term: positive regulation of cell fate commitment
Any process that activates, maintains or increases the frequency or rate of cell fate commitment. Cell fate commitment is the commitment of cells to specific cell fates and their capacity to differentiate into particular kinds of cells. Positional information is established through protein signals that emanate from a localized source within a cell (the initial one-cell zygote) or within a developmental field.
Identifier: GO:0010455
Parent terms: is a regulation of cell fate commitment; is a positive regulation of cell differentiation
Regulates: positively regulates cell fate commitment
Child terms with annotated genes: positive regulation of cell fate specification (2); positive regulation of T-helper 17 cell lineage commitment (8)
